aortic arch coarctation
Mus musculus, Mouse Genome Informatics, Mammalian Phenotype annotations of single-gene genotypes

a congenital focal constriction of the aortic arch

Identifier: MP:0010526
Parent terms: is a aorta coarctation; is a abnormal aortic arch morphology

Genes whose perturbation gives this phenotype (7):
- b2b1801.2Clo: b2b1801.2Clo/b2b1801.2Clo
- b2b1801Clo: b2b1801Clo/b2b1801Clo
- B9d2 (B9 protein domain 2): B9d2<tm1a(EUCOMM)Wtsi>/B9d2<tm1a(EUCOMM)Wtsi>
- Chd7 (chromodomain helicase DNA binding protein 7): Chd7<Gt(RRR136)Byg>/Chd7<+> PMID:19855134
- Crim1 (cysteine rich transmembrane BMP regulator 1): Crim1<em1(IMPC)Wtsi>/Crim1<em1(IMPC)Wtsi>
- Foxc1 (forkhead box C1): Foxc1<tm1Blh>/Foxc1<tm1Blh> PMID:10479458
- Foxc2 (forkhead box C2): Foxc2<tm1Miu>/Foxc2<tm1Miu> PMID:9409679
